# mmu-miR-465a-5p

Organism: Mus musculus
Source: RegNetwork

Targets (344):
1700006J14Rik, 1700129C05Rik, A230051N06Rik, A830018L16Rik, Abhd17b, Abl2, Acp7, Actl6a, Adam28, Agap1, Agbl4, Agtpbp1, Ambn, Ank3, Ankrd12, Aox1, Aplf, Aqp4, Arfgap3, Arhgap44, Arl4a, Armcx1, Armcx5, Asxl2, Atf7ip,
Atp13a5, Atp5mg, Atp6ap2, Avl9, AW549877, Azi2, Batf, BC003331, BC049715, Bcar3, Bltp1, Boc, Braf, Bri3, Brs3, Cadm2, Catspere2, Cbx8, Ccdc68, Cd1d1, Cdc25a, Cdk13, Cdkn1c, Celf3, Cep192,
Cep55, Chic1, Clca2, Clpx, Cnih1, Cnot6l, Cntn3, Cog1, Coq10b, Cp, Cpne2, Cpne8, Crisp2, Crispld1, Crls1, Ctnnd2, Cwc27, Cycs, Dars1, Defb45, Dgkb, Dhtkd1, Diras2, Dlgap5, Dlk1,
Dmrtc2, Dnajc9, Dnmt1, Dock7, Dop1a, Dpyd, Dtna, Dync1i2, Eea1, Eif2a, Eif2ak4, Eif2s1, Elavl1, Elovl7, Eno1, Eno1b, Eny2, Erc2, Evi5, Exo1, Fam76b, Ferry3, Fga, Figla, Foxa2,
Foxd3, Foxg1, Frmd4a, Gabra6, Gda, Gde1, Gdpd1, Gid4, Gm773, Gm815, Gosr1, Gpr101, Gpr141, Gpr85, Gprasp1, Grik1, Gtf2ird1, Has2, Hibadh, Hlf, Hmgb2, Hnrnpa2b1, Hnrnph1, Hnrnpr, Hopx,
Hpgd, Hprt1, Hs3st3a1, Hspa4, Hspb8, Hykk, Ids, Iffo2, Ifi203, Igsf21, Il1a, Il6, Insl5, Ints5, Irf2, Izumo1r, Kalrn, Kat6a, Kcna1, Kcnab1, Kcnv1, Kdm3a, Kera, Khdrbs2, Khdrbs3,
Kif20b, Kitl, Klhl13, Kmt2b, Krt1, Krt27, Lbp, Lect2, Lhx9, Lim2, Lin28b, Lin54, Lmcd1, Lmo3, Lrrc57, Lrrc8d, Macf1, Magel2, Map2k1, Map3k7cl, Mark3, Mdh1, Med23, Mef2c, Met,
Mgat4d, Mia2, Mmgt1, Mmp20, Mmp24, Mogs, Mpc2, Mpped2, Msh2, Msl3, Mtcp1, Mtdh, Mtm1, Muc13, Myf6, N4bp1, Ncoa6, Ndnf, Neto2, Nfia, Nherf2, Nin, Nr5a2, Nup205, Nxph2,
Oaz1, Oaz2, Oosp1, Os9, Osbpl1a, Osbpl8, Otor, Otud4, Pabir1, Pak1, Pank3, Parp8, Pcm1, Pdhx, Phf3, Phldb2, Pigf, Pih1d1, Pik3ca, Pitpnc1, Pkia, Plaat1, Plekha1, Pmis2, Pnrc1,
Pou2f3, Ppfibp1, Ppig, Ppp1cb, Pramel17, Prkcd, Psmd11, Psmd14, Pwwp3b, Rab14, Rap2c, Rbm12b1, Rbm15, Rbm18, Reps2, Rev3l, Rgs7bp, Rhoh, Rnf34, Rock1, Rp2, Rraga, Rras2, Samd8, Sbno1,
Scai, Scn1a, Sdhc, Sec11c, Secisbp2l, Sema3a, Sema6d, Serpinb7, Sestd1, Shkbp1, Siah2, Sim1, Skil, Slc12a1, Slc38a9, Slc44a5, Slc9a7, Slco6c1, Slco6d1, Smc3, Smim15, Smpdl3a, Snapc1, Snrnp48, Snx2,
Snx25, Socs4, Socs6, Sox6, Srsf1, Ssxb1, Stag2, Stc2, Steap2, Strap, Stx16, Sult1c2, Susd6, Svep1, Synj2bp, Tac1, Tacc2, Tal1, Tank, Tcf7l2, Tcfl5, Tdrd9, Terf1, Tex14, Tex55,
Tjp1, Tle4, Tmem108, Tmem167b, Tmigd1, Tmt1a, Trappc6b, Trdn, Trib2, Trmt2b, Trp53bp1, Trpc1, Ttc14, Txndc5, Ube2s, Ubn2, Ubtfl1, Ugdh, Usp1, Usp19, Usp8, Vdac3, Vegfd, Vkorc1l1, Vwc2,
Washc5, Wdr20, Wdr45, Wnt9a, Xlr4b, Xpot, Yeats4, Ythdc2, Zbtb20, Zbtb26, Zcchc12, Zfp292, Zfp326, Zfp449, Zfp512, Zfp518b, Zfp91, Zfpm2, Zmynd11
